Organism: Mus musculus
Source: MSigDB 2026.2.Mm, Mammalian Phenotype Ontology

Members (17):
1700093K21Rik, B9d2, Ccdc39, Cfap53, Ciroz, Daw1, Dnaaf3, Dnaaf4, Dnah11, Dnah5, Dnai1, Drc1, Foxh1, Ift27, Invs, Odad2, Rpgrip1l

Gene set: MP_ABDOMINAL_SITUS_AMBIGUUS
an abnormality in which the abdominal organs are positioned in such a way with respect to each other and the left-right axis as to be not clearly lateralised and thus have neither the usual, or normal (situs solitus), nor the mirror-imaged (situs inversus) arrangements
Exact source: MP:0011250
